AFTPH (Homo sapiens): relations recorded in curated interaction databases

AFTPH interacts with AATK (IntAct/BioGRID) [PMID 35384245]; AP1B1 (BioGRID) [PMID 33961781]; AP1G1 (BioGRID) [PMID 15758025]; AP1M1 (BioGRID) [PMID 15758025]; AP1M2 (IntAct/BioGRID) [PMID 28514442, 33961781]; AP1S2 (IntAct/BioGRID) [PMID 26496610, 28514442, 33961781]; AP1S3 (BioGRID) [PMID 33961781]; AP2B1 (IntAct/BioGRID) [PMID 34079125, 35044719]; ARHGAP18 (BioGRID) [PMID 35271311]; ATG9A (BioGRID) [PMID 34369648]; CFTR (IntAct) [PMID 36012204]; CIT (BioGRID) [PMID 31586073]; CLTA (BioGRID) [PMID 34079125, 35271311]; CLTB (BioGRID) [PMID 34079125, 35271311]; CLTC (BioGRID) [PMID 15758025]; DDAH1 (BioGRID) [PMID 33961781]; DNAJC13 (BioGRID) [PMID 33957083]; ESR1 (IntAct/BioGRID) [PMID 31527615]; GOLGA1 (BioGRID) [PMID 34079125]; GSK3A (BioGRID) [PMID 36779422]; GSK3B (BioGRID) [PMID 36779422]; HEATR5B (BioGRID) [PMID 15758025]; HNF1A (BIND) [PMID 14988562]; HNF4A (BIND) [PMID 14988562]; HOOK3 (BioGRID) [PMID 28718761].
AFTPH interacts with INSIG2 (BioGRID) [PMID 32322062]; LIG4 (BioGRID) [PMID 22990118]; MAP1LC3B (IntAct/BioGRID) [PMID 35044719]; NAA40 (BioGRID) [PMID 33916271]; NTRK1 (BioGRID) [PMID 25921289]; PEX14 (IntAct/BioGRID) [PMID 35044719]; PRKN (BioGRID) [PMID 35256949]; RAB11A (BioGRID) [PMID 34079125, 37232246]; RAB4A (BioGRID) [PMID 34079125]; SFN (IntAct/BioGRID) [PMID 36931259]; SNX27 (BioGRID) [PMID 34315543]; STAT5B (BioGRID) [PMID 21988832]; STX6 (BioGRID) [PMID 34079125]; STX7 (BioGRID) [PMID 34079125]; SYNRG (BioGRID) [PMID 15758025, 33961781]; TIPARP (BioGRID) [PMID 35439318]; TRIM67 (BioGRID) [PMID 36215168]; TUBA1B (BioGRID) [PMID 35271311]; TUBB4B (BioGRID) [PMID 35271311]; UBE3A (IntAct/BioGRID) [PMID 21900206]; VAPA (IntAct/BioGRID) [PMID 28514442, 33961781, 35271311]; VAPB (IntAct/BioGRID) [PMID 26186194, 28514442, 33961781, 35271311]; VASP (BioGRID) [PMID 34079125]; XPO1 (BioGRID) [PMID 26673895]; YWHAG (IntAct/BioGRID) [PMID 36931259].
AFTPH interacts with YWHAH (IntAct/BioGRID) [PMID 36931259]; YWHAQ (IntAct/BioGRID) [PMID 36931259]; ZRANB1 (BioGRID) [PMID 35944360].